# Omeprazole

Organism: Homo sapiens
Source: Enrichr library MAGMA Drugs and Diseases
Set type: genes mapped to variants associated with a trait
Resource: https://github.com/nybell/drugsets/tree/main/DATA/GENESETS

Genes (34):
- ABCB1 (ATP binding cassette subfamily B member 1)
- AHR (aryl hydrocarbon receptor)
- ATP4A (ATPase H+/K+ transporting subunit alpha)
- ATP4B (ATPase H+/K+ transporting subunit beta)
- BAZ2B (bromodomain adjacent to zinc finger domain 2B)
- CBX1 (chromobox 1)
- CLCN2 (chloride voltage-gated channel 2)
- CSF2 (colony stimulating factor 2)
- CXCL8 (C-X-C motif chemokine ligand 8)
- CYP1A2 (cytochrome P450 family 1 subfamily A member 2)
- CYP2C19 (cytochrome P450 family 2 subfamily C member 19)
- CYP2C9 (cytochrome P450 family 2 subfamily C member 9)
- CYP2D6 (cytochrome P450 family 2 subfamily D member 6 (gene/pseudogene))
- CYP3A4 (cytochrome P450 family 3 subfamily A member 4)
- CYP3A5 (cytochrome P450 family 3 subfamily A member 5)
- EHMT2 (euchromatic histone lysine methyltransferase 2)
- G6PD (glucose-6-phosphate dehydrogenase)
- GSTP1 (glutathione S-transferase pi 1)
- HDC (histidine decarboxylase)
- HEXB (hexosaminidase subunit beta)
- HPGD (15-hydroxyprostaglandin dehydrogenase)
- HSPB1 (heat shock protein family B (small) member 1)
- IL1B (interleukin 1 beta)
- KDM4A (lysine demethylase 4A)
- KDM4E (lysine demethylase 4E)
- MAPT (microtubule associated protein tau)
- MCL1 (MCL1 apoptosis regulator, BCL2 family member)
- NFE2L2 (NFE2 like bZIP transcription factor 2)
- NR1I2 (nuclear receptor subfamily 1 group I member 2)
- PLK1 (polo like kinase 1)
- TAC1 (tachykinin precursor 1)
- TNF (tumor necrosis factor)
- VDR (vitamin D receptor)
- VIP (vasoactive intestinal peptide)
